# TG(14:1(9Z)/20:1(11Z)/20:1(11Z))

Organism: Homo sapiens
Source: Harmonizome dataset HMDB Metabolites of Enzymes
Set type: metabolite
Association: protein-metabolite associations by manual literature curation
Measurement: association by literature curation

Genes (34):
- APOA1 (apolipoprotein A1)
- APOA4 (apolipoprotein A4)
- APOA5 (apolipoprotein A5)
- APOB (apolipoprotein B)
- APOC3 (apolipoprotein C3)
- APOE (apolipoprotein E)
- CD36 (CD36 molecule (CD36 blood group))
- CEL (carboxyl ester lipase)
- CES1 (carboxylesterase 1)
- CETP (cholesteryl ester transfer protein)
- CPT1A (carnitine palmitoyltransferase 1A)
- CPT1B (carnitine palmitoyltransferase 1B)
- CPT2 (carnitine palmitoyltransferase 2)
- DGAT1 (diacylglycerol O-acyltransferase 1)
- DGAT2 (diacylglycerol O-acyltransferase 2)
- LIPA (lipase A, lysosomal acid type)
- LIPC (lipase C, hepatic type)
- LIPE (lipase E, hormone sensitive type)
- LIPF (lipase F, gastric type)
- LIPG (lipase G, endothelial type)
- LPL (lipoprotein lipase)
- MGLL (monoglyceride lipase)
- MOGAT1 (monoacylglycerol O-acyltransferase 1)
- MOGAT2 (monoacylglycerol O-acyltransferase 2)
- MOGAT3 (monoacylglycerol O-acyltransferase 3)
- MTTP (microsomal triglyceride transfer protein)
- P4HB (prolyl 4-hydroxylase subunit beta)
- PLB1 (phospholipase B1)
- PNLIP (pancreatic lipase)
- PNLIPRP1 (pancreatic lipase related protein 1)
- PNLIPRP2 (pancreatic lipase related protein 2 (gene/pseudogene))
- PNPLA3 (patatin like domain 3, 1-acylglycerol-3-phosphate O-acyltransferase)
- PNPLA4 (patatin like domain 4, phospholipase and triacylglycerol lipase)
- SLC27A1 (solute carrier family 27 member 1)

Link: http://www.hmdb.ca/metabolites/HMDB47981
